# short stature due to GHSR deficiency

Organism: Homo sapiens
Source: GenCC gene-disease validity submissions

Genes (1):
- GHSR (growth hormone secretagogue receptor): moderate (semidominant, Ambry Genetics); limited (autosomal recessive, Labcorp Genetics (formerly Invitae)) PMID:282042 PMID:15070777; limited (autosomal dominant, Labcorp Genetics (formerly Invitae)) PMID:249640 PMID:251024; supportive (autosomal dominant, Orphanet); 2 more

Identifier: MONDO:0014403
